preribosome, small subunit precursor
Rattus norvegicus, Gene Ontology annotations

A preribosomal complex consisting of 20S pre-rRNA, ribosomal proteins including late-associating small subunit proteins, and associated proteins; a precursor of the eukaryotic cytoplasmic small ribosomal subunit.

Identifier: GO:0030688
Parent terms: is a preribosome
Child terms with annotated genes: Noc4p-Nop14p complex (2)
Aspect: cellular component
Evidence codes: IBA biological aspect of ancestor; IEA electronic annotation; ISO sequence orthology

Genes annotated directly (3):
- Riok1 (RIO kinase 1): part of, IBA; IEA; ISO
- Riok3 (RIO kinase 3): part of, IEA; ISO
- Riok2 (RIO kinase 2): part of, ISO

Genes annotated directly: part of, IEA (4):
Rrp1 Slx9 Rrp1b Ftsj3

Genes annotated directly: part of, IBA (4):
Bysl, Ltv1, Nob1, Nop9

Further genes annotated to more specific terms (2):
- Noc4l (nucleolar complex associated 4 homolog)
- Nop14 (NOP14 nucleolar protein)
